hyp1(WBbt:0004694)
Caenorhabditis elegans, WormEnrichr library Anatomic Associations WormBase 2018

Set type: genes associated with an anatomical structure

Genes (18):
sur-5, hpl-1, slt-1, nas-36, btbd-10, clh-1, lin-29, cki-1, srp-2, mlt-10, vha-17, smf-3, nas-37, rncs-1, nas-3, mlt-8, pnc-1, qua-1
